Med12
Mus musculus, miEAA, TransmiR Transcription factors precursor

microRNAs (47):
mmu-mir-295 mmu-mir-106a mmu-mir-6979 mmu-mir-6927 mmu-mir-7035 mmu-mir-423 mmu-mir-5620 mmu-mir-6236 mmu-mir-873b mmu-mir-291a mmu-mir-664 mmu-mir-363 mmu-mir-7068 mmu-mir-1192 mmu-mir-1945 mmu-mir-181d mmu-mir-294 mmu-mir-291b mmu-mir-293 mmu-mir-6966 mmu-mir-101c mmu-mir-6907 mmu-mir-181c mmu-mir-26b mmu-mir-12185
mmu-mir-8120 mmu-mir-214 mmu-mir-5098 mmu-mir-697 mmu-mir-7237 mmu-mir-92a-2 mmu-mir-688 mmu-mir-19b-2 mmu-mir-18b mmu-mir-7003 mmu-mir-20b mmu-mir-290a mmu-mir-191 mmu-mir-292a mmu-mir-425 mmu-mir-6905 mmu-mir-199a-2 mmu-mir-6371 mmu-mir-6930 mmu-mir-2139 mmu-mir-5104b mmu-mir-3061
